Cntnap2
Mus musculus, miEAA, miRTarBase mature

microRNAs (5):
- mmu-miR-706
- mmu-miR-539-5p
- mmu-miR-340-5p
- mmu-miR-124-3p
- mmu-miR-327
